Organism: Homo sapiens
Source: Harmonizome dataset MiRTarBase microRNA Targets
Set type: microRNA
Association: target gene-microRNA associations from low-throughput or high-throughput microRNA targeting studies
Measurement: association by data aggregation

Genes (8):
- ZEB2 (zinc finger E-box binding homeobox 2)
- FOXO1 (forkhead box O1)
- NFE2L2 (NFE2 like bZIP transcription factor 2)
- SNCA (synuclein alpha)
- MCL1 (MCL1 apoptosis regulator, BCL2 family member)
- BCL2 (BCL2 apoptosis regulator)
- SNAI1 (snail family transcriptional repressor 1)
- PPM1D (protein phosphatase, Mg2+/Mn2+ dependent 1D)

Set: hsa-miR-153-3p
Link: http://mirtarbase.mbc.nctu.edu.tw/php/detail.php?mirtid=MIRT000290
